Organism: Rattus norvegicus
Source: MSigDB C2, Enrichment Map gene sets
Note: members projected from human orthologs

Genes (48):
- Ar (androgen receptor)
- Egr1 (early growth response 1)
- Kat7 (lysine acetyltransferase 7)
- Kat5 (lysine acetyltransferase 5)
- Nr3c1 (nuclear receptor subfamily 3, group C, member 1)
- Nr2c1 (nuclear receptor subfamily 2, group C, member 1)
- Pkn1 (protein kinase N1)
- Ncoa1 (nuclear receptor coactivator 1)
- Smarcc1 (SWI/SNF related BAF chromatin remodeling complex subunit C1)
- Hdac7 (histone deacetylase 7)
- Smarce1 (SWI/SNF related BAF chromatin remodeling complex subunit E1)
- Gata2 (GATA binding protein 2)
- Cebpa (CCAAT/enhancer binding protein alpha)
- Spdef (SAM pointed domain containing ets transcription factor)
- Dnaja1 (DnaJ heat shock protein family (Hsp40) member A1)
- Trim24 (tripartite motif-containing 24)
- Appbp2 (amyloid beta precursor protein binding protein 2)
- Foxo1 (forkhead box O1)
- Rack1 (receptor for activated C kinase 1)
- Tmprss2 (transmembrane serine protease 2)
- Rel (REL proto-oncogene, NF-kB subunit)
- Nr0b1 (nuclear receptor subfamily 0, group B, member 1)
- Carm1 (coactivator-associated arginine methyltransferase 1)
- Rxrg (retinoid X receptor gamma)
- Pde9a (phosphodiesterase 9A)
- Pou2f1 (POU class 2 homeobox 1)
- Src (SRC proto-oncogene, non-receptor tyrosine kinase)
- Smarca2 (SWI/SNF related BAF chromatin remodeling complex subunit ATPase 2)
- Map2k4 (mitogen activated protein kinase kinase 4)
- Mdm2 (MDM2 proto-oncogene)
- Gsk3b (glycogen synthase kinase 3 beta)
- Map2k6 (mitogen-activated protein kinase kinase 6)
- Zmiz2 (zinc finger, MIZ-type containing 2)
- Senp1 (SUMO specific peptidase 1)
- Hdac1 (histone deacetylase 1)
- Hsp90aa1 (heat shock protein 90 alpha family class A member 1)
- Nr2c2 (nuclear receptor subfamily 2, group C, member 2)
- Mapk14 (mitogen activated protein kinase 14)
- Rchy1 (ring finger and CHY zinc finger domain containing 1)
- Rxrb (retinoid X receptor beta)
- Ncoa2 (nuclear receptor coactivator 2)
- Crebbp (CREB binding lysine acetyltransferase)
- Hoxb13 (homeo box B13)
- Sirt1 (sirtuin 1)
- Rxra (retinoid X receptor alpha)
- Ehmt2 (euchromatic histone lysine methyltransferase 2)
- Jun (Jun proto-oncogene, AP-1 transcription factor subunit)
- Mapk8 (mitogen-activated protein kinase 8)

Pathway: PID_AR_TF_PATHWAY
